Organism: Rattus norvegicus
Source: Rat Genome Database disease ontology annotations
Evidence codes: ISO sequence orthology

Genes annotated directly (3):
- Gabrg3 (gamma-aminobutyric acid type A receptor subunit gamma 3): ISO from CTD PMID:23663378
- Gabrb3 (gamma-aminobutyric acid type A receptor subunit beta 3): ISO from CTD PMID:23663378
- Gabra5 (gamma-aminobutyric acid type A receptor subunit alpha 5): ISO from CTD PMID:23663378

Disease: Isodicentric Chromosome 15 Syndrome
Identifier: DOID:9004864
Synonyms: Duplication-Inversion 15q11; Idic(15); Inv Dup(15); Inverted Duplication 15; Isodicentric Chromosome 15; Non-Distal Tetrasomy 15q
Parent terms: is a chromosomal disease; is a syndrome
